Organism: Homo sapiens
Source: GTRD 20.06 (part 4 of 6)
Method: at least one ChIP-seq meta-cluster of the factor in the promoter, -1000 to +100 bp from the transcription start site

Bound genes, continued:
GAS2L1, GAS5, GAS6, GAS7, GAS8-AS1, GATA2, GATAD1, GATAD2B, GATB, GATC, GATM, GBA1, GBA1LP, GBA2, GBGT1, GC, GCA, GCAT, GCC1, GCC2, GCFC2, GCGR, GCH1, GCHFR, GCLC,
GCLM, GCN1, GCNT1, GCNT2, GCNT2P1, GCOM1, GCSAML, GCSHP2, GDA, GDAP1, GDAP2, GDE1, GDF11, GDF15, GDF5, GDI2, GDPD2, GDPD3, GDPD4, GDPD5, GDPGP1, GEM, GEMIN2, GEMIN4, GEMIN5,
GEMIN6, GEMIN7, GEMIN8, GET1, GET4, GFAP, GFI1, GFI1B, GFM1, GFM2, GFOD3P, GFPT2, GFUS, GFY, GGA1, GGA2, GGA3, GGACT, GGCT, GGCTP1, GGCX, GGH, GGNBP2, GGPS1, GGT1,
GGT5, GGT7, GHDC, GHRHR, GHRL, GHRLOS, GID4, GID8, GIHCG, GIN1, GINM1, GINS2, GINS3, GINS4, GIPC1, GIRGL, GIT1, GIT2, GJA9, GJB6, GJC2, GJD2, GK, GK5, GLA,
GLB1, GLB1L, GLCCI1, GLCE, GLDC, GLG1, GLI1, GLI2, GLI3, GLIPR1, GLIPR1L1, GLIPR1L2, GLIS1, GLIS2, GLMP, GLOD4, GLOD5, GLP2R, GLRA3, GLRB, GLRX, GLRX3, GLRX3P1, GLRX5, GLS2,
GLT1D1, GLT8D1, GLT8D2, GLUD1P3, GLUL, GLYATL1-AS1, GLYATL2, GLYCTK, GLYR1, GM2A, GMCL1, GMDS, GMDS-DT, GMEB2, GMFB, GMFG, GMIP, GML, GMNN, GMPR, GMPS, GNA11, GNA12, GNAI2, GNAI3,
GNAL, GNAO1, GNAS, GNAS-AS1, GNAT3, GNAZ, GNB1L, GNB2, GNB3, GNB5, GNE, GNG10, GNG13, GNG2, GNG4, GNG7, GNG8, GNGT1, GNL1, GNL2, GNL3, GNLY, GNMT, GNPAT, GNPNAT1,
GNPTAB, GNRH2, GNRHR2, GNS, GOLGA1, GOLGA2, GOLGA2P5, GOLGA3, GOLGA4, GOLGA5, GOLGA6L9, GOLGA7, GOLGA7B, GOLGB1, GOLIM4, GOLM1, GOLM2, GOLPH3, GOLPH3L, GOLT1A, GOLT1B, GON4L, GON7, GORASP1, GORASP2,
GOSR1, GOSR2, GOT1, GOT1-DT, GOT1L1, GOT2, GPA33, GPALPP1, GPAM, GPANK1, GPAT3, GPAT4, GPATCH11, GPATCH2, GPATCH2L, GPATCH3, GPATCH4, GPBAR1, GPBP1, GPBP1L1, GPC1, GPC5-AS1, GPC6-AS1, GPCPD1, GPD1L,
GPER1, GPHA2, GPHN, GPHRA, GPHRB, GPI, GPLD1, GPM6A, GPM6B, GPN1, GPN2, GPN3, GPNMB, GPR107, GPR108, GPR132, GPR137, GPR141, GPR142, GPR146, GPR148, GPR15, GPR151, GPR156, GPR157,
GPR15LG, GPR160, GPR162, GPR166P, GPR17, GPR171, GPR179, GPR18, GPR180, GPR183, GPR19, GPR20, GPR33, GPR35, GPR37L1, GPR39, GPR4, GPR55, GPR65, GPR68, GPR78, GPR89P, GPRACR, GPRC5B, GPRC5C,
GPRC5D-AS1, GPRIN2, GPS2, GPSM1, GPT2, GPX1, GPX2, GPX4, GPX5, GPX7, GRAMD1A, GRAMD1B, GRAMD1C, GRAMD2B, GRAMD4, GRAP2, GRB10, GRB2, GRB7, GREB1, GREB1L, GRHL2, GRHL3, GRHPR, GRID2,
GRID2IP, GRIK4, GRIK5, GRIN1, GRIN2A, GRIN2B, GRIN2C, GRIN2D, GRIN3B, GRINA, GRIP1, GRIP2, GRIPAP1, GRK1, GRK2, GRK3, GRK4, GRK5, GRK6, GRM2, GRM4, GRM5-AS1, GRM5P1, GRM6, GRN,
GRPEL1, GRPEL2, GRSF1, GRTP1, GSAP, GSC, GSDMA, GSDMB, GSDMC, GSDMD, GSDME, GSE1, GSE1-AS1, GSG1L, GSK3A, GSK3B, GSK3B-DT, GSN, GSN-AS1, GSPT1, GSS, GSTA4, GSTCD, GSTM4, GSTO1,
GSTO2, GSTP1, GSTZ1, GSX2, GTF2A1, GTF2A1-AS1, GTF2A2, GTF2B, GTF2E1, GTF2E2, GTF2H1, GTF2H3, GTF2H4, GTF2I, GTF2IP12, GTF2IRD1, GTF2IRD1P1, GTF2IRD2B, GTF3C1, GTF3C2, GTF3C2-AS2, GTF3C3, GTF3C4, GTF3C5, GTF3C6,
GTPBP1, GTPBP2, GTPBP3, GTPBP4, GTPBP6, GTSE1, GTSE1-DT, GTSF1, GUCA1A, GUCA2B, GUCD1, GUCY2D, GUF1, GUK1, GUSB, GUSBP2, GUSBP5, GVQW3, GXYLT1, GXYLT1P5, GXYLT2, GYG1, GYG1P1, GYS1, GZF1,
GZMB, H1-2, H1-3, H1-4, H1-5, H1-8, H1-9P, H2AC10P, H2AC11, H2AC13, H2AC17, H2AC20, H2AC6, H2AC8, H2AX, H2AZ1, H2AZ2-DT, H2AZP5, H2BC10, H2BC11, H2BC13, H2BC17, H2BC21, H2BC27P, H2BC3,
H2BC6, H2BC7, H2BC8, H2BC9, H2BP3, H3-3A, H3-3B, H3-5, H3C1, H3C10, H3C11, H3C12, H3C4, H3C6, H3C9P, H3P11, H3P18, H3P21, H3P3, H3P32, H4C1, H4C13, H4C16, H4C2, H4C4,
H4C8, H6PD, HAAO, HABP2, HACD2, HACE1, HADH, HADHA, HAGH, HAGHL, HAND1, HAND2, HAND2-AS1, HAPLN3, HAPLN4, HAPSTR1, HARBI1, HARS1, HARS2, HAS3, HASPIN, HAUS2, HAUS5, HAUS5-DT, HAUS6,
HAUS8, HAX1, HBP1, HBS1L, HCFC1, HCFC1-AS1, HCFC1R1, HCFC2, HCG18, HCG20, HCG25, HCG27, HCK, HCLS1, HCN2, HCN3, HCP5, HCST, HDAC10, HDAC11, HDAC11-AS1, HDAC2, HDAC4, HDAC5, HDAC6,
HDAC7, HDAC8, HDAC9, HDDC2, HDDC3, HDGF, HDGFL2, HDHD3, HDHD5, HDHD5-AS1, HDLBP, HEATR1, HEATR3, HEATR5A, HEATR5A-DT, HEBP2, HECA, HECTD1, HECTD3, HECTD4, HECW1-IT1, HECW2, HEG1, HEIH, HELLS,
HELQ, HELZ, HELZ2, HEMGN, HEMK1, HEMK2, HENMT1, HEPACAM2, HEPH, HERC1, HERC5, HERC6, HERPUD1, HERPUD2, HERPUD2-AS1, HES1, HES2, HES5, HES6, HESX1, HEXA, HEXA-AS1, HEXB, HEXD, HEXIM1,
HEXIM2, HEXIM2-AS2, HEY1, HEY2, HGD, HGFAC, HGS, HHAT, HHATL, HHEX, HHIP, HHLA1, HHLA2, HIBADH, HIBCH, HIC1, HID1, HIF1A, HIF1A-AS3, HIF1AN, HIF3A, HIGD1A, HIGD1AP6, HIGD1C, HIGD2AP1,
HIGD2B, HIKESHI, HILPDA, HINFP, HINT1, HINT2, HINT3, HIP1, HIP1R, HIPK1, HIPK1-AS1, HIPK2, HIPK3, HIRA, HIST1H3C, HIVEP1, HJURP, HJV, HK1, HK3, HLA-B, HLA-C, HLA-DMA, HLA-DPA1, HLA-DQB1,
HLA-DQB2, HLA-DRA, HLA-F-AS1, HLCS, HM13, HM13-AS1, HM13-IT1, HMBOX1, HMBS, HMCES, HMCN1, HMCN2, HMG20A, HMG20B, HMGA1, HMGB1, HMGB1P43, HMGB3P22, HMGB3P26, HMGB3P27, HMGCL, HMGCR, HMGN1P15, HMGN2, HMGN3,
HMGXB3, HMGXB4, HMMR, HMOX1, HMOX2, HNF1B, HNF4A-AS1, HNRNPA0, HNRNPA1, HNRNPA2B1, HNRNPA3, HNRNPA3P2, HNRNPAB, HNRNPC, HNRNPD, HNRNPDL, HNRNPF, HNRNPH1, HNRNPH2, HNRNPH3, HNRNPK, HNRNPL, HNRNPLL, HNRNPM, HNRNPU,
HNRNPUL1, HNRNPUL2, HNRNPUL2-BSCL2, HOMER1, HOMER2, HOMER3, HOMEZ, HOOK1, HOOK2, HOOK3, HORMAD1, HOTAIR, HOTAIRM1, HOXA1, HOXA6, HOXB-AS3, HOXB1, HOXB5, HOXB8, HOXC-AS2, HOXC5, HOXD11, HOXD3, HPAT5, HPCAL1,
HPF1, HPN, HPRT1, HPS3, HPS4, HPS5, HPSE, HRC, HRH2, HRH3, HROB, HS1BP3, HS1BP3-IT1, HS2ST1, HS3ST3B1, HS6ST2, HSBP1L1, HSCB, HSD11B1L, HSD11B2, HSD17B11, HSD17B12, HSD17B14, HSD17B3, HSD17B4,
HSD17B7, HSD17B8, HSDL2, HSF1, HSF2BP, HSH2D, HSP90AA1, HSP90AB1, HSP90B1, HSPA14, HSPA2, HSPA2-AS1, HSPA4, HSPA4L, HSPA5, HSPA5-DT, HSPA6, HSPA8, HSPA8P13, HSPA9, HSPB6, HSPB7, HSPBAP1, HSPBP1, HSPD1,
HSPD1P7, HSPE1, HSPE1-MOB4, HSPG2, HSPH1, HTD2, HTR1A, HTR3A, HTR3C, HTR4, HTR5A, HTRA2, HTT, HTT-AS, HUWE1, HVCN1, HYAL2, HYAL3, HYCC1, HYCC2, HYKK, HYMAI, HYOU1, HYPK, IARS1,
IARS2, IBA57, IBA57-DT, ICAM1, ICAM2, ICAM3, ICAM4, ICE1, ICE2, ICMT, ICMT-DT, ID1, ID2, ID2-AS1, ID3, IDE, IDH1, IDH1-AS1, IDH3A, IDH3B, IDH3G, IDI1, IDI2-AS1, IER2, IER3,
IER3IP1, IER5, IER5L, IFFO1, IFFO2, IFI16, IFI27L1, IFI30, IFI35, IFI6, IFIH1, IFIT2, IFIT3, IFIT5, IFITM1, IFITM2, IFITM3, IFNA2, IFNA20P, IFNAR1, IFNAR2, IFNAR2-IL10RB, IFNG-AS1, IFNGR1, IFNLR1,
IFRD1, IFRD2, IFT122, IFT140, IFT172, IFT20, IFT27, IFT38, IFT46, IFT52, IFT56, IFT57, IFT74, IFT80, IFT81, IGDCC3, IGF1, IGF1R, IGF2BP2, IGF2BP3, IGF2R, IGFALS, IGFBP7, IGFL2-AS1, IGFL4,
IGFLR1, IGFN1, IGHD, IGHD2-21, IGHD3-10, IGHD3-16, IGHD3-22, IGHD3-3, IGHD3-9, IGHD7-27, IGHG4, IGHJ1, IGHJ1P, IGHM, IGHMBP2, IGHV1-12, IGHV1-2, IGHV1-3, IGHV2-5, IGHV3-20, IGHV3-49, IGHV3-57, IGHV3-7, IGHV4-30-2, IGHV4-34,
IGHV4-4, IGHV4-55, IGHV5-78, IGHV7-27, IGHV7-34-1, IGHV7-81, IGHVII-28-1, IGHVII-30-1, IGHVII-33-1, IGHVII-53-1, IGHVII-60-1, IGHVII-62-1, IGKC, IGKJ1, IGKJ2, IGKJ3, IGKV1-12, IGKV1-13, IGKV1-5, IGKV1D-16, IGKV1D-42, IGKV1D-43, IGKV1D-8, IGKV2-30, IGKV2D-30,
IGKV3-11, IGKV3-15, IGKV3-20, IGKV3-7, IGKV3D-11, IGKV3D-15, IGKV3D-20, IGKV4-1, IGLJ5, IGLL1, IGLL5, IGLV1-36, IGLV1-40, IGLV1-41, IGLV1-44, IGLV1-47, IGLV1-51, IGLV11-55, IGLV2-28, IGLV3-15, IGLV3-16, IGLV3-19, IGLV3-21, IGLV3-25, IGLV3-27,
IGLV3-6, IGLV4-69, IGLV5-45, IGLV5-48, IGLV6-57, IGLV7-43, IGLV7-46, IGLV9-49, IGLVI-70, IGLVIV-53, IGLVV-66, IGLVVII-41-1, IGSF11, IGSF22, IGSF8, IGSF9, IGSF9B, IK, IKBKB, IKBKB-DT, IKBKE, IKZF1, IKZF2, IKZF3, IKZF5,
IL10RA, IL10RB, IL11RA, IL12A, IL12A-AS1, IL12RB1, IL12RB2, IL15RA, IL16, IL17C, IL17RA, IL17RB, IL17RC, IL17RD, IL18BP, IL18R1, IL19, IL1B, IL1R1, IL1R1-AS1, IL1R2, IL21R, IL21R-AS1, IL23A, IL23R,
IL24, IL27, IL2RB, IL34, IL38, IL3RA, IL4, IL40, IL4I1, IL4R, IL5, IL5RA, IL6, IL6R, IL6R-AS1, IL6ST, IL6ST-DT, IL7, IL7R, IL9RP2, IL9RP4, IL9RP5, IL9RP6, ILDR1, ILDR2,
ILF2, ILF3, ILF3-DT, ILK, ILRUN, ILRUN-AS1, IMMP2L, IMMT, IMP3, IMP4, IMPA2, IMPDH2, INAFM1, INAVA, INCA1, INCENP, INF2, ING1, ING2, ING2-DT, ING3, ING4, ING5, INHA, INHBE,
INIP, INKA1, INKA2, INMT, INMT-MINDY4, INO80, INO80B, INO80B-WBP1, INO80C, INO80D, INO80E, INPP1, INPP4A, INPP4B, INPP5A, INPP5B, INPP5D, INPP5E, INPP5J, INPP5K, INPPL1, INS-IGF2, INSC, INSIG1, INSIG1-DT,
INSL6, INSR, INSYN1, INSYN2B, INTS1, INTS10, INTS11, INTS12, INTS13, INTS14, INTS15, INTS2, INTS4, INTS5, INTS6, INTS6-AS1, INTS6L, INTS6L-AS1, INTS7, INTS9, IP6K1, IP6K2, IP6K3, IPMK, IPO11,
IPO4, IPO5, IPO7, IPO8, IPO9, IPO9-AS1, IPPK, IQANK1, IQCB1, IQCC, IQCE, IQCF1, IQCF5-AS1, IQCH, IQCH-AS1, IQCJ, IQCJ-SCHIP1, IQCK, IQGAP1, IQGAP2, IQGAP2-AS1, IQGAP3, IQSEC1, IQSEC2, IQUB,
IRAG1-AS1, IRAG2, IRAK1, IRAK1BP1, IRAK4, IREB2, IRF1, IRF2, IRF2-DT, IRF2BP2, IRF2BPL, IRF4, IRF5, IRF6, IRF7, IRF8, IRF9, IRGQ, IRS1, IRS2, IRX5, ISCA1, ISCU, ISG20, ISG20L2,
ISL1-DT, ISL2, ISLR, ISM2, ISOC2, IST1, ISY1, ISY1-RAB43, ISYNA1, ITCH, ITFG1, ITFG2, ITFG2-AS1, ITGA10, ITGA11, ITGA2B, ITGA3, ITGA4, ITGA5, ITGA6, ITGA7, ITGA9-AS1, ITGAE, ITGAL, ITGAM,
ITGAX, ITGB1, ITGB1-DT, ITGB1BP1, ITGB2, ITGB3BP, ITGB4, ITGB5, ITGB7, ITGB8, ITGB8-AS1, ITIH1, ITIH2, ITIH4, ITIH4-AS1, ITK, ITLN2, ITM2BP1, ITM2C, ITPK1, ITPK1-AS1, ITPKA, ITPKB-IT1, ITPR1, ITPR1-DT,
ITPR2, ITPRID1, ITPRIP, ITPRIPL1, ITSN2, IVD, IVNS1ABP, IZUMO1R, IZUMO4, JADE1, JADE2, JADE3, JAG1, JAG2, JAK1, JAKMIP1, JAKMIP1-DT, JAKMIP2, JAML, JARID2, JARID2-AS1, JAZF1, JCAD, JCHAIN, JDP2,
JKAMP, JMJD1C, JMJD4, JMJD6, JMJD7, JMJD8, JMY, JOSD1, JOSD2, JPT1, JPT2, JPX, JRK, JRKL, JSRP1, JTB, JTB-DT, JUNB, JUP, KALRN, KANK1, KANK2, KANK3, KANSL1, KANSL1-AS1,
KANSL1L, KANSL2, KANSL3, KARS1, KASH5, KAT14, KAT2A, KAT2B, KAT5, KAT6B, KAT7, KAT8, KATNB1, KATNBL1, KAZALD1, KAZALD1-DT, KBTBD11, KBTBD11-AS1, KBTBD11-OT1, KBTBD3, KBTBD4, KCNA2, KCNAB1, KCNAB2, KCNAB3,
KCNB1, KCNC3, KCNE4, KCNG1, KCNH1, KCNH2, KCNH3, KCNIP1, KCNIP2, KCNIP2-AS1, KCNIP3, KCNIP4, KCNJ10, KCNJ11, KCNJ12, KCNJ2, KCNJ2-AS1, KCNJ5-AS1, KCNJ9, KCNK16, KCNK17, KCNK7, KCNN2, KCNN3, KCNN4,
KCNQ1-AS1, KCNQ2, KCNQ3, KCNQ5, KCNS3, KCNT1, KCNT2, KCNV1, KCP, KCTD1, KCTD10, KCTD12, KCTD13, KCTD15, KCTD16, KCTD17, KCTD18, KCTD20, KCTD21, KCTD21-AS1, KCTD5, KCTD6, KCTD7, KCTD9, KDELR1,
KDF1, KDM1A, KDM1B, KDM2A, KDM2B, KDM3A, KDM3B, KDM4B, KDM4C, KDM5A, KDM5C, KDM6B, KDM8, KDR, KDSR, KEAP1, KEL, KERA, KF456478.1, KF459542.1, KGD4, KHDC4, KHDRBS1, KHDRBS2, KHDRBS2-OT1,
KHDRBS3, KHK, KHNYN, KHSRP, KIAA0040, KIAA0232, KIAA0319, KIAA0319L, KIAA0513, KIAA0586, KIAA0753, KIAA0825, KIAA0930, KIAA1217, KIAA1328, KIAA1549L, KIAA1586, KIAA1614, KIAA1614-AS1, KIAA1671, KIAA1671-AS1, KIAA1755, KIAA1958, KIAA2013, KIAA2013P1,
KICS2, KIF12, KIF13B, KIF14, KIF16B, KIF17, KIF18A, KIF18B, KIF19, KIF1A, KIF1C, KIF20B, KIF21B, KIF22, KIF23, KIF26B, KIF2A, KIF2C, KIF3A, KIF3B, KIF5C, KIF6, KIF7, KIF9, KIFAP3,
KIFBP, KIFC1, KIFC2, KIFC3, KILH, KIRREL2, KIRREL3, KIZ, KIZ-AS1, KLC1, KLC2, KLC3, KLC4, KLF13, KLF15, KLF2-DT, KLF4, KLF6, KLF7, KLHDC10, KLHDC2, KLHDC3, KLHDC4, KLHDC8A, KLHDC9,
KLHL12, KLHL14, KLHL17, KLHL18, KLHL2, KLHL20, KLHL21, KLHL22, KLHL24, KLHL25P1, KLHL26, KLHL27, KLHL28, KLHL29, KLHL3, KLHL30, KLHL32, KLHL33, KLHL36, KLHL4, KLHL42, KLHL5, KLHL6, KLHL7, KLK1,
KLK10, KLK11, KLK12, KLK14, KLK15, KLK2, KLK3, KLKB1, KLKP1, KLLN, KLRC2, KLRC3, KLRF2, KLRK1, KMT2A, KMT2B, KMT2C, KMT2D, KMT2E, KMT5A, KMT5B, KMT5C, KNL1, KNOP1, KNSTRN,
KNTC1, KPNA2, KPNA3, KPNA6, KPNB1, KPNB1-DT, KPRP, KPTN, KRABD1, KRABD2, KRABD5, KRAS, KREMEN1, KREMEN2, KRI1, KRIT1, KRR1, KRT13, KRT14, KRT15, KRT16, KRT16P1, KRT16P6, KRT17, KRT17P3,
KRT18P25, KRT18P4, KRT18P45, KRT18P52, KRT18P55, KRT19, KRT2, KRT27, KRT3, KRT31, KRT33A, KRT4, KRT42P, KRT5, KRT7, KRT7-AS, KRT73, KRT77, KRT78, KRT79, KRT8, KRT80, KRT81, KRT85, KRT86,
KRT8P33, KRT8P7, KRTAP1-3, KRTAP10-6, KRTAP12-3, KRTAP12-5P, KRTAP3-1, KRTAP4-5, KRTAP5-1, KRTAP5-10, KRTAP5-14P, KRTAP5-3, KRTAP5-4, KRTAP5-5, KRTAP5-AS1, KRTAP9-1, KRTAP9-10P, KRTCAP2, KSR1, KTN1, KXD1, KY, KYAT1, L1CAM, L3HYPDH,
L3MBTL1, L3MBTL2, L3MBTL3, LACTB, LACTB2-AS1, LAD1, LAG3, LAIR1, LAIR2, LAMA3, LAMA4, LAMA5, LAMA5-AS1, LAMB1, LAMB2, LAMB3, LAMC1, LAMP1, LAMP3, LAMTOR1, LAMTOR2, LAMTOR3, LAMTOR4, LAMTOR5, LAMTOR5-AS1,
LANCL2, LAP3, LAPTM5, LARGE2, LARP1, LARP1B, LARP4, LARP4B, LARP7, LARS1, LARS2, LASP1, LAT, LAT2, LATS1, LAX1, LBH, LBHD1, LBR, LBX2, LCDR, LCE2C, LCE3A, LCMT1, LCMT1-AS1,
LCMT2, LCN10, LCN12, LCN15, LCNL1, LCP1, LCP2, LCT-AS1, LDAH, LDC1P, LDHA, LDHAL6A, LDLR, LDLRAD3, LDLRAD4, LDLRAP1, LEF1, LEF1-AS1, LEFTY1, LEMD1, LEMD2, LEMD3, LENEP, LENG8, LENG8-AS1,
LENG9, LERFS, LETM1, LETM2, LETMD1, LFNG, LGALS1, LGALS12, LGALS13, LGALS2, LGALS3BP, LGALS4, LGALS9C, LGALSL, LGI1, LGI4, LGR4, LGR4-AS1, LGR6, LHB, LHFPL2, LHFPL4, LHFPL5, LHPP, LHX1,
LHX1-DT, LHX2, LHX4, LHX8, LIAS, LIAT1, LIF-AS1, LIF-AS2, LIG1, LIG3, LIG4, LILRA1, LILRA2, LILRA4, LILRA5, LILRA6, LILRB1, LILRB2, LILRB3, LILRB4, LILRP2, LIMA1, LIMCH1, LIMD1, LIMD2,
LIME1, LIMK1, LIMK2, LIMS1-AS1, LIMS2, LIN28A, LIN28B, LIN37, LIN52, LIN54, LIN7B, LIN9, LINC-PINT, LINC00052, LINC00163, LINC00165, LINC00174, LINC00189, LINC00229, LINC00240, LINC00261, LINC00297, LINC00304, LINC00305, LINC00309,
LINC00310, LINC00323, LINC00327, LINC00339, LINC00379, LINC00426, LINC00442, LINC00445, LINC00452, LINC00454, LINC00457, LINC00463, LINC00467, LINC00471, LINC00484, LINC00486, LINC00494, LINC00515, LINC00543, LINC00578, LINC00607, LINC00609, LINC00616, LINC00620, LINC00640,
LINC00642, LINC00652, LINC00658, LINC00659, LINC00661, LINC00662, LINC00665, LINC00668, LINC00676, LINC00678, LINC00680, LINC00685, LINC00838, LINC00847, LINC00851, LINC00853, LINC00856, LINC00862, LINC00867, LINC00868, LINC00869, LINC00877, LINC00881, LINC00885, LINC00886,
LINC00908, LINC00917, LINC00921, LINC00933, LINC00937, LINC00941, LINC00954, LINC00957, LINC00970, LINC00996, LINC01010, LINC01011, LINC01013, LINC01016, LINC01089, LINC01091, LINC01093, LINC01101, LINC01108, LINC01124, LINC01132, LINC01134, LINC01159, LINC01163, LINC01194,
LINC01206, LINC01215, LINC01235, LINC01252, LINC01255, LINC01258, LINC01260, LINC01264, LINC01270, LINC01273, LINC01275, LINC01318, LINC01322, LINC01342, LINC01353, LINC01356, LINC01397, LINC01399, LINC01409, LINC01411, LINC01426, LINC01431, LINC01451, LINC01456, LINC01465,
LINC01471, LINC01484, LINC01495, LINC01497, LINC01506, LINC01541, LINC01547, LINC01549, LINC01562, LINC01563, LINC01569, LINC01574, LINC01583, LINC01585, LINC01586, LINC01591, LINC01606, LINC01619, LINC01623, LINC01625, LINC01627, LINC01630, LINC01634, LINC01635, LINC01664,
LINC01665, LINC01668, LINC01679, LINC01686, LINC01703, LINC01720, LINC01730, LINC01743, LINC01770, LINC01779, LINC01780, LINC01800, LINC01805, LINC01820, LINC01844, LINC01852, LINC01856, LINC01880, LINC01885, LINC01886, LINC01890, LINC01915, LINC01922, LINC01923, LINC01926,
LINC01931, LINC01962, LINC01963, LINC01970, LINC01972, LINC01978, LINC01988, LINC01990, LINC01993, LINC02014, LINC02016, LINC02022, LINC02023, LINC02024, LINC02028, LINC02029, LINC02043, LINC02054, LINC02055, LINC02064, LINC02066, LINC02075, LINC02078, LINC02082, LINC02090,
LINC02093, LINC02096, LINC02102, LINC02111, LINC02112, LINC02139, LINC02166, LINC02168, LINC02175, LINC02193, LINC02195, LINC02210, LINC02210-CRHR1, LINC02212, LINC02217, LINC02218, LINC02221, LINC02236, LINC02245, LINC02247, LINC02248, LINC02256, LINC02268, LINC02275, LINC02288,
LINC02304, LINC02318, LINC02325, LINC02328, LINC02348, LINC02352, LINC02356, LINC02363, LINC02371, LINC02372, LINC02391, LINC02393, LINC02408, LINC02412, LINC02418, LINC02453, LINC02458, LINC02461, LINC02471, LINC02473, LINC02481, LINC02482, LINC02507, LINC02519, LINC02563,
LINC02569, LINC02576, LINC02579, LINC02593, LINC02608, LINC02611, LINC02613, LINC02614, LINC02615, LINC02623, LINC02639, LINC02642, LINC02643, LINC02649, LINC02688, LINC02693, LINC02703, LINC02709, LINC02722, LINC02724, LINC02731, LINC02734, LINC02744, LINC02751, LINC02762,
LINC02777, LINC02800, LINC02826, LINC02831, LINC02833, LINC02846, LINC02862, LINC02863, LINC02893, LINC02898, LINC02901, LINC02907, LINC02909, LINC02955, LINC02965, LINC02971, LINC02980, LINC02982, LINC02984, LINC02985, LINC02987, LINC03009, LINC03013, LINC03015, LINC03016,
LINC03017, LINC03021, LINC03034, LINC03036, LINC03040, LINC03048, LINC03062, LINC03100, LINC03125, LINC03143, LINC03146, LINC03227, LINC03235, LINGO1, LINGO1-AS1, LINGO1-AS2, LINGO3, LINGO4, LINS1, LIPA, LIPE, LIPT1, LIPT2-AS1, LITAF, LITATS1,
LIX1L-AS1, LKAAEAR1, LLGL2, LMAN1, LMAN1L, LMAN2, LMBR1, LMBR1L, LMBRD1, LMBRD2, LMCD1, LMF1, LMF2, LMLN, LMNA, LMNB2, LMNTD2-AS1, LMO1, LMO3, LMO4, LMO7, LMO7-AS1, LMOD3, LMTK1, LMTK2,
LMTK3, LNC-LBCS, LNCATV, LNCOG, LNCTAM34A, LNPEP, LNX1, LNX2, LOC100128093, LOC100128601, LOC100128655, LOC100128770, LOC100129344, LOC100130357, LOC100130548, LOC100130587, LOC100130612, LOC100131496, LOC100271832, LOC100286997, LOC100287792, LOC100288123, LOC100288637, LOC100288763, LOC100419293,
LOC100419679, LOC100419739, LOC100420008, LOC100420228, LOC100420298, LOC100420424, LOC100420930, LOC100421173, LOC100421364, LOC100421465, LOC100421468, LOC100421527, LOC100421674, LOC100421782, LOC100421868, LOC100422013, LOC100422024, LOC100422319, LOC100422399, LOC100422519, LOC100422640, LOC100505942, LOC100506235, LOC100506271, LOC100507250,
LOC100533708, LOC100652758, LOC100859919, LOC100996437, LOC100996696, LOC101927018, LOC101927143, LOC101927344, LOC101927468, LOC101927513, LOC101927572, LOC101927588, LOC101927661, LOC101927687, LOC101927702, LOC101927793, LOC101927825, LOC101927845, LOC101927993, LOC101928053, LOC101928087, LOC101928295, LOC101928446, LOC101928450, LOC101928525,
LOC101928532, LOC101928557, LOC101928855, LOC101928924, LOC101928965, LOC101928994, LOC101929227, LOC101929270, LOC101929460, LOC101929494, LOC101929566, LOC101929698, LOC102723413, LOC102723566, LOC102723701, LOC102723834, LOC102723878, LOC102723971, LOC102724323, LOC102724700, LOC102724877, LOC105274304, LOC105369147, LOC105369167, LOC105369329,
LOC105369728, LOC105370061, LOC105370185, LOC105370645, LOC105370777, LOC105370792, LOC105370921, LOC105370947, LOC105370969, LOC105371083, LOC105371240, LOC105371401, LOC105371430, LOC105371574, LOC105371580, LOC105371734, LOC105371773, LOC105371899, LOC105372040, LOC105372165, LOC105372244, LOC105372253, LOC105372295, LOC105372441, LOC105372710,
LOC105372725, LOC105373346, LOC105373352, LOC105373440, LOC105374308, LOC105374655, LOC105374901, LOC105374971, LOC105375366, LOC105375483, LOC105375878, LOC105375903, LOC105375924, LOC105376060, LOC105376219, LOC105376429, LOC105376588, LOC105376654, LOC105376892, LOC105377543, LOC105377730, LOC105378482, LOC105379030, LOC105379109, LOC105379178,
LOC105379327, LOC107983981, LOC107984010, LOC107984588, LOC107984827, LOC107984918, LOC107984948, LOC107985532, LOC107985688, LOC107985789, LOC107986277, LOC107986453, LOC107986837, LOC107987282, LOC112268198, LOC112268411, LOC112268431, LOC115308161, LOC119746555, LOC122455340, LOC122526780, LOC124900192, LOC124900193, LOC124900217, LOC124900238,
LOC124900257, LOC124900270, LOC124900275, LOC124900277, LOC124900311, LOC124900313, LOC124900315, LOC124900318, LOC124900333, LOC124900372, LOC124900414, LOC124900440, LOC124900441, LOC124900452, LOC124900476, LOC124900481, LOC124900516, LOC124900524, LOC124900525, LOC124900528, LOC124900535, LOC124900536, LOC124900558, LOC124900561, LOC124900638,
LOC124900890, LOC124901075, LOC124901355, LOC124901405, LOC124901449, LOC124901582, LOC124902101, LOC124902108, LOC124902280, LOC124902324, LOC124902453, LOC124902629, LOC124902828, LOC124902860, LOC124902923, LOC124903031, LOC124903037, LOC124903101, LOC124903372, LOC124903595, LOC124903629, LOC124903670, LOC124904072, LOC124904152, LOC124904153,
LOC124904411, LOC124904478, LOC124904522, LOC124904535, LOC124904546, LOC124904613, LOC124904634, LOC124904695, LOC124904732, LOC124904769, LOC124904808, LOC124904863, LOC124904890, LOC124904917, LOC124905068, LOC124905069, LOC124905134, LOC124905150, LOC124905170, LOC124905349, LOC124906142, LOC124906195, LOC124906196, LOC124906209, LOC124906712,
LOC124906892, LOC124907725, LOC124907760, LOC127814295, LOC283038, LOC283683, LOC284798, LOC317727, LOC338694, LOC388282, LOC390332, LOC391674, LOC441239, LOC644909, LOC645482, LOC646665, LOC730668, LOC93429, LOH12CR2, LONP1, LONP2, LONRF1, LOXHD1, LOXL1, LOXL1-AS1,
LOXL2, LOXL3, LPAR2, LPAR5, LPAR6, LPCAT1, LPCAT2, LPCAT4, LPGAT1P1, LPIN1, LPIN2, LPIN3, LPP, LPXN, LRATD2, LRCH1, LRCH4, LRFN2, LRFN3, LRFN4, LRIG1, LRIG2, LRIG2-DT, LRIG3, LRIG3-DT,
LRIT2, LRMDA, LRP1, LRP10, LRP11, LRP12, LRP2, LRP2BP, LRP3, LRP4, LRP4-AS1, LRP5, LRP5L, LRP6, LRP8, LRPAP1, LRPPRC, LRR1, LRRC1, LRRC10B, LRRC14, LRRC14B, LRRC17, LRRC2, LRRC23,
LRRC25, LRRC26, LRRC27, LRRC28, LRRC32, LRRC34, LRRC37A3, LRRC37A5P, LRRC37A6P, LRRC37B, LRRC38, LRRC40, LRRC41, LRRC43, LRRC45, LRRC46, LRRC47, LRRC49, LRRC4C, LRRC51, LRRC58, LRRC59, LRRC7, LRRC7-AS1, LRRC71,
LRRC72, LRRC73, LRRC74B, LRRC77P, LRRC8B, LRRC8C, LRRC8C-DT, LRRC8D, LRRC8E, LRRCC1, LRRD1, LRRFIP1, LRRIQ3, LRRK2, LRRN1, LRRN2, LRRN4CL, LRRTM3, LRSAM1, LRTM2, LRWD1, LSG1, LSM11, LSM14B, LSM2,
LSM2P1, LSM3, LSM4, LSM5, LSM7, LSM8, LSP1, LSP1P4, LSR, LSS, LST1, LTA, LTAP1, LTB, LTB4R, LTB4R2, LTBP1, LTBP2, LTBP3, LTBP4, LTBR, LTC4S, LTF, LTK, LTN1,
LTO1, LTV1, LUC7L, LUC7L2, LUC7L3, LUCAT1, LUZP1, LUZP2, LVRN, LXN, LY6G5C, LY6G6C, LY6H, LY6S-AS1, LY75, LY75-CD302, LY86, LY86-AS1, LY9, LYL1, LYLDT1, LYN, LYPD1, LYPD5, LYPD6B,
LYPD8, LYPLA1, LYPLAL1, LYPLAL1-DT, LYRM1, LYRM2, LYRM4, LYSET, LYSMD1, LYSMD2, LYSMD3, LYSMD4, LYVE1, LYZL6, LZIC, LZTFL1, LZTR1, LZTS1, LZTS2, MAB21L3, MAB21L4, MACC1, MACF1, MACO1, MACROD1,
MACROD2-IT1, MACROH2A1, MAD1L1, MAD2L1, MAD2L1BP, MAD2L2, MADCAM1, MADD, MADD-AS1, MAEA, MAEL, MAF, MAF1, MAFA, MAFB, MAFG-AS1, MAFK, MAG, MAGED1, MAGED2, MAGEH1, MAGI2-AS3, MAGIX, MAGOH, MAGOH-DT,
MAGOHB, MAGT1, MAK16, MAL2, MALAT1, MALSU1, MALT1, MAMDC2-AS1, MAMDC4, MAML1, MAML2, MAML3, MAMSTR, MAN1A1, MAN1A2, MAN1B1, MAN1B1-DT, MAN1C1, MAN2A1, MAN2A2, MAN2B2, MAN2C1, MANBA, MANBAL, MANF,
MAOB, MAP1A, MAP1B, MAP1LC3A, MAP1LC3B, MAP1LC3B2, MAP1S, MAP2, MAP2K1, MAP2K2, MAP2K3, MAP2K4, MAP2K5, MAP2K6, MAP2K7, MAP3K1, MAP3K11, MAP3K12, MAP3K13, MAP3K14, MAP3K2, MAP3K2-DT, MAP3K20, MAP3K21, MAP3K3,
MAP3K6, MAP3K7, MAP3K7CL, MAP3K8, MAP3K9, MAP3K9-DT, MAP4, MAP4K1, MAP4K2, MAP4K3, MAP4K3-DT, MAP4K5, MAP6, MAP6D1, MAP7-AS1, MAPDA, MAPK1, MAPK10, MAPK12, MAPK13, MAPK14, MAPK15, MAPK1IP1L, MAPK6, MAPK6-DT,
MAPK8, MAPK8IP1, MAPK8IP3, MAPK8IP3-AS1, MAPKAP1, MAPKAPK3, MAPKAPK5, MAPKAPK5-AS1, MAPKBP1, MAPRE1, MAPRE2, MAPT, MARCHF1, MARCHF10, MARCHF10-AS1, MARCHF10-DT, MARCHF2, MARCHF3, MARCHF5, MARCHF6, MARCHF6-DT, MARCHF7, MARCHF8, MARCHF9, MARCO,
MARF1, MARK1, MARK2, MARK4, MARS1, MARVELD1, MARVELD2, MARVELD3, MAS1, MASP1, MAST1, MAST2, MAST3, MAST4, MASTL, MAT1A, MAT2A, MATCAP1, MATCAP2, MATN1, MATN2, MATN3, MATR3, MAU2, MAX,
MAZ, MB, MBD1, MBD2, MBD3, MBD4, MBD5, MBD6, MBIP, MBL1P, MBL2, MBL3P, MBLAC1, MBLAC2, MBNL1, MBNL3, MBOAT1, MBOAT2, MBOAT7, MBP, MBTD1, MBTPS1, MBTPS2, MC3R, MC4R,
MC5R, MCAM, MCAT, MCC, MCCC1, MCEMP1, MCF2L, MCF2L2, MCF2L2P1, MCL1, MCM3, MCM3AP, MCM3AP-AS1, MCM4, MCM5, MCM7, MCM8, MCM8-AS1, MCM9, MCMBP, MCOLN1, MCOLN2, MCOLN3, MCPH1, MCPH1-DT,
MCRIP1, MCRIP2, MCRS1, MCTP1, MCTP2, MCTS1, MCU, MCUB, MCUR1, MDC1, MDFI, MDFIC, MDGA1, MDH1, MDH1B, MDH2, MDK, MDM2, MDM4, MDN1, MDP1, MDS2, ME1, ME3, MEA1,
MEAK7, MECOM, MECP2, MECR, MED1, MED10, MED12, MED12L, MED13, MED13L, MED14, MED15, MED15P3, MED16, MED18, MED19, MED20, MED21, MED22, MED23, MED24, MED25, MED26, MED27, MED31,
MED4, MED6, MED7, MED8, MED9, MEF2A, MEF2C, MEF2C-AS1, MEF2D, MEFV, MEGF11, MEGF6, MEGF8, MEIS2, MEIS3, MELK, MELTF, MELTF-AS1, MEMO1, MEP1B, MEPCE, MESD, MEST, MET, METAP1,
METAP1D, METAP2, Metazoa_SRP, METRNL, METTL1, METTL13, METTL15, METTL16, METTL17, METTL18, METTL21A, METTL22, METTL23, METTL25, METTL25B, METTL2A, METTL2B, METTL3, METTL5, METTL5P4, METTL8, METTL9, MEX3B, MEX3C, MEX3D,
MFAP1, MFAP2, MFAP3, MFAP4, MFF, MFF-DT, MFGE8, MFN1, MFN2, MFNG, MFSD1, MFSD11, MFSD12, MFSD2B, MFSD6, MFSD6L, MFSD8, MGA, MGAM2, MGAT1, MGAT2, MGAT3, MGAT4A, MGAT4B, MGAT5,
MGAT5B, MGC16275, MGLL, MGME1, MGP, MGRN1, MGST1, MGST3, MIA, MIA2, MIA3, MIAT, MIB2, MICA, MICAL1, MICAL2, MICAL3, MICALL1, MICALL2, MICB, MICOS13, MICU1, MICU2, MIDEAS, MIDEAS-AS1,
MIDN, MIEF1, MIEF2, MIER1, MIF, MIF4GD, MIF4GD-DT, MIGA1, MIGA2, MIIP, MILR1, MINCR, MINDY1, MINDY2, MINDY2-DT, MINDY3, MINK1, MIOS, MIPEP, MIPEPP3, MIR1-1HG, MIR103A2, MIR1179, MIR1202, MIR1207,
MIR1226, MIR1227, MIR1228, MIR1253, MIR125A, MIR126, MIR1260A, MIR1268A, MIR1278, MIR1284, MIR1285-2, MIR1286, MIR1289-2, MIR1290, MIR1293, MIR1302-3, MIR1302-8, MIR130AHG, MIR135B, MIR138-1, MIR138-2, MIR142HG, MIR146B, MIR148B, MIR150,
MIR153-1, MIR1538, MIR155HG, MIR1587, MIR17HG, MIR181A2HG, MIR181B2, MIR188, MIR191, MIR194-2HG, MIR1972-1, MIR1976, MIR199A1, MIR199A2, MIR199B, MIR200A, MIR202HG, MIR203A, MIR2052HG, MIR210, MIR210HG, MIR2113HG, MIR2117HG, MIR223HG, MIR22HG,
MIR23A, MIR23B, MIR26B, MIR27A, MIR27B, MIR302A, MIR302C, MIR302CHG, MIR302D, MIR3124, MIR3138, MIR3141, MIR3142HG, MIR3150BHG, MIR3153, MIR3154, MIR3155A, MIR3155B, MIR3178, MIR3180-5, MIR3185, MIR3186, MIR3190, MIR3193, MIR3194,
MIR3202-2, MIR320A, MIR326, MIR329-2, MIR339, MIR33B, MIR346, MIR34AHG, MIR3609, MIR3613, MIR3617, MIR3619, MIR3621, MIR365BHG, MIR3663, MIR3663HG, MIR3665, MIR3667HG, MIR367, MIR3677, MIR3678, MIR3680-2, MIR3681HG, MIR369, MIR3690,
MIR375, MIR378D1, MIR378F, MIR3907, MIR3912, MIR3913-1, MIR3925, MIR3927, MIR3928, MIR3934, MIR3939, MIR3943, MIR3944, MIR409, MIR412, MIR425, MIR4252, MIR4254, MIR4257, MIR4258, MIR4265, MIR4284, MIR4287, MIR4289, MIR429,
MIR4310, MIR4314, MIR4318, MIR4421, MIR4422, MIR4422HG, MIR4425, MIR4428, MIR4429, MIR4432HG, MIR4435-2HG, MIR4446, MIR4448, MIR4449, MIR4450, MIR4453HG, MIR4456, MIR4466, MIR4470, MIR4472-1, MIR4475, MIR4478, MIR4479, MIR4482, MIR4487,
MIR4488, MIR4490, MIR4499, MIR449C, MIR4500HG, MIR4502, MIR4505, MIR4508, MIR4512, MIR4515, MIR4521, MIR4522, MIR4525, MIR4526, MIR4530, MIR4531, MIR4536-1, MIR4632, MIR4635, MIR4645, MIR4646, MIR4652, MIR4654, MIR4660, MIR4661,
MIR4664, MIR4665, MIR4666A, MIR4668, MIR4669, MIR4672, MIR4674, MIR4684, MIR4686, MIR4688, MIR4692, MIR4708, MIR4710, MIR4725, MIR4727, MIR4729, MIR4734, MIR4736, MIR4749, MIR4752, MIR4774, MIR4787, MIR4794, MIR4802, MIR5008,
MIR502, MIR5087, MIR5091, MIR5093, MIR5094, MIR5188, MIR518A1, MIR518B, MIR518F, MIR5194, MIR5195, MIR519A1, MIR522, MIR524, MIR532, MIR548AE2, MIR548AL, MIR548AU, MIR548G, MIR554, MIR5571, MIR567, MIR5681A, MIR5683, MIR5684,
MIR5688, MIR5692C2, MIR5695, MIR5696, MIR5698, MIR5700, MIR5708, MIR5739, MIR600HG, MIR602, MIR603, MIR6075, MIR6089, MIR609, MIR6126, MIR6127, MIR615, MIR616, MIR6165, MIR623, MIR634, MIR635, MIR638, MIR642B, MIR643,
MIR648, MIR6500, MIR6514, MIR6515, MIR662, MIR6722, MIR6726, MIR6747, MIR6749, MIR6752, MIR6753, MIR6760, MIR6763, MIR6765, MIR6768, MIR6769A, MIR6775, MIR6776, MIR6777, MIR6780A, MIR6781, MIR6784, MIR6794, MIR6802, MIR6804,
MIR6807, MIR6811, MIR6813, MIR6814, MIR6815, MIR6821, MIR6825, MIR6827, MIR6842, MIR6853, MIR6856, MIR6860, MIR6864, MIR6865, MIR6871, MIR6876, MIR6877, MIR6880, MIR7-2, MIR7-3, MIR7-3HG, MIR7111, MIR7152, MIR7155, MIR7156

Factor: TCF4 (transcription factor 4)
